# RNA export from nucleus (GO:0006405)

Organism: Caenorhabditis elegans
Source: WormEnrichr library GO Biological Process AutoRIF
Set type: genes linked to the term through PubMed papers that mention both

Genes (56):
- sas-5 (Spindle assembly abnormal protein 5)
- lig-4 (DNA ligase IV)
- cgh-1 (ATP-dependent RNA helicase cgh-1)
- age-1 (Phosphatidylinositol 3-kinase age-1)
- rde-4 (DRBM domain-containing protein)
- ncbp-1 (Nuclear cap-binding protein subunit 1)
- his-24 (Histone 24)
- unc-75 (RRM domain-containing protein)
- tcer-1 (Transcription elongation regulator 1;WW domain-containing protein)
- ref-2 (Zinc finger transcription factor ref-2)
- mdh-1 (Malate dehydrogenase, cytoplasmic)
- mes-2 (Histone-lysine N-methyltransferase mes-2)
- cki-1 (Cyclin-dependent kinase inhibitor 1)
- cls-2 (Protein CLASP-2;TOG domain-containing protein)
- mei-1 (Meiotic spindle formation protein mei-1)
- hsp-16.2 (Heat shock protein hsp-16.2;SHSP domain-containing protein)
- pdhk-2 (putative)
- gsk-3 (Glycogen synthase kinase-3)
- sdha-2 (Succinate dehydrogenase)
- ncbp-2 (Nuclear cap-binding protein subunit 2)
- F48E8.3 (fumarate reductase (NADH))
- drh-3 (Helicase ATP-binding domain-containing protein)
- cul-4 (Cullin-4)
- pal-1 (Homeobox protein pal-1)
- sod-3 (Superoxide dismutase)
- icl-1 (Malate synthase)
- fzy-1 (WD repeat-containing protein fzy-1)
- cdt-1 (CDT1 Geminin-binding domain-containing protein)
- C30H6.8 (protein-disulfide reductase)
- unc-84 (Nuclear migration and anchoring protein unc-84)
- unc-83 (KASH domain-containing protein;Nuclear migration protein unc-83)
- end-1 (GATA-type domain-containing protein)
- daf-18 (Phosphatidylinositol 3,4,5-trisphosphate 3-phosphatase and dual-specificity protein phosphatase daf-18)
- sir-2.1 (NAD-dependent protein deacetylase sir-2.1)
- puf-8 (PUM-HD domain-containing protein)
- daf-16 (Forkhead box protein O)
- skn-1 (BZIP domain-containing protein;Protein skinhead-1)
- mes-3 (Polycomb protein mes-3)
- mes-6 (Polycomb protein mes-6)
- nrde-3 (Nuclear RNAi defective-3 protein)
- ego-1 (RNA-directed RNA polymerase)
- zyg-1 (putative serine/threonine-protein kinase zyg-1)
- fum-1 (putative fumarate hydratase, mitochondrial)
- end-3 (GATA-type domain-containing protein)
- hsf-1 (Heat shock transcription factor hsf-1)
- mes-4 (Histone-lysine N-methyltransferase mes-4)
- nekl-2 (Serine/threonine-protein kinase nekl-2)
- trx-3 (protein-disulfide reductase)
- pmk-1 (Mitogen-activated protein kinase pmk-1)
- cdc-6 (Cell division control protein)
- sfa-1 (Branchpoint-bridging protein)
- asm-3 (Putative sphingomyelin phosphodiesterase asm-3;Sphingomyelin phosphodiesterase)
- daf-2 (Insulin-like receptor subunit beta;Protein kinase domain-containing protein;receptor protein-tyrosine kinase)
- tra-2 (Sex-determining transformer protein 2)
- mkk-4 (MAP kinase kinase mkk-4)
- nud-1 (Nuclear migration protein nudC)
